GOCC_OTHER_ORGANISM_PART
Mus musculus, MSigDB 2026.2.Mm, GO cellular component

other organism part

Exact source: GO:0044217

Members (35):
- AI182371 (expressed sequence AI182371)
- C1qa (complement component 1, q subcomponent, alpha polypeptide)
- C1qb (complement component 1, q subcomponent, beta polypeptide)
- C1qc (complement component 1, q subcomponent, C chain)
- C1ra (complement component 1, r subcomponent A)
- C1rb (complement component 1, r subcomponent B)
- C1s1 (complement component 1, s subcomponent 1)
- C1s2 (complement component 1, s subcomponent 2)
- C2 (complement C2)
- C3 (complement component 3)
- C4a (complement C4A)
- C4b (complement C4B)
- C6 (complement component 6)
- C7 (complement component 7)
- C8a (complement component 8, alpha polypeptide)
- C8b (complement component 8, beta polypeptide)
- C8g (complement component 8, gamma polypeptide)
- C9 (complement component 9)
- Cfb (complement factor B)
- Cfh (complement component factor h)
- Cfhr4 (complement factor H-related 4)
- D17H6S56E-5 (DNA segment, Chr 17, human D6S56E 5)
- Dynlt1b (dynein light chain Tctex-type 1B)
- Fcna (ficolin A)
- Fcnb (ficolin B)
- Gbp2 (guanylate binding protein 2)
- Gbp2b (guanylate binding protein 2b)
- Gbp5 (guanylate binding protein 5)
- Gzmk (granzyme K)
- Hc (hemolytic complement)
- Kpna2 (karyopherin subunit alpha 2)
- Kpna6 (karyopherin subunit alpha 6)
- Masp1 (MBL associated serine protease 1)
- Masp2 (MBL associated serine protease 2)
- Mbl2 (mannose-binding lectin (protein C) 2)
